Organism: Homo sapiens
Source: Harmonizome dataset HMDB Metabolites of Enzymes
Set type: metabolite
Association: protein-metabolite associations by manual literature curation
Measurement: association by literature curation

Genes (7):
- ABCB1 (ATP binding cassette subfamily B member 1)
- ADRA1A (adrenoceptor alpha 1A)
- ADRA1B (adrenoceptor alpha 1B)
- ADRA1D (adrenoceptor alpha 1D)
- KCNH2 (potassium voltage-gated channel subfamily H member 2)
- KCNH6 (potassium voltage-gated channel subfamily H member 6)
- KCNH7 (potassium voltage-gated channel subfamily H member 7)

Gene set: Terazosin
A piperazine that has formula C19H25N5O4. (Chemical Entities of Biological Interest Ontology, CHEBI_9445)
Link: http://www.hmdb.ca/metabolites/HMDB15293
